Organism: Homo sapiens
Source: Harmonizome dataset GWASdb SNP-Disease Associations
Set type: disease
Association: gene-disease associations by manual GWAS curation
Measurement: genetic association by data aggregation from genome-wide association and other genetic association studies

Genes (22):
CRTC1, BARX1, PTPDC1, ALDH1A2, SHROOM3, STAT6, ERICH5, AGBL1, GRID1, DSG1, SNTB1, FRMD3, MFHAS1, CNMD, KHDRBS2, EPHB1, OSBPL10, OTX2-AS1, DSG3, CAMTA1, HECW1, MIR99AHG

Set: esophageal disease
A gastrointestinal system disease that is located_in the esophagus. (Human Disease Ontology, DOID_6050)
Link: http://jjwanglab.org/gwasdb/gwasdb2/gwasdb2/go_trait/DOID:6050
